# 2-methylcitrate dehydratase activity

Organism: Dictyostelium discoideum
Source: Gene Ontology annotations
Aspect: molecular function
Evidence codes: IEA electronic annotation; ISS sequence or structural similarity

Catalysis of the reaction: (2S,3S)-2-methylcitrate = cis-2-methylaconitate + H2O.

Genes annotated directly (1):
- prpD (hypothetical protein): enables, IEA; ISS

Identifier: GO:0047547
Parent terms: is a hydro-lyase activity
